Organism: Rattus norvegicus
Source: miEAA, miRWalk GO mature

microRNAs (7):
- rno-miR-29b-3p
- rno-miR-124-3p
- rno-miR-290
- rno-miR-293-5p
- rno-miR-338-3p
- rno-miR-29c-3p
- rno-miR-21-5p

microRNA set: GO0003779 actin binding
